Organism: Homo sapiens
Source: Harmonizome dataset PFOCR Pathway Figure Associations 2024
Set type: pathway
Association: protein-pathway associations extracted from figures in published literature
Measurement: association by literature curation

Genes (15):
APC CDKN2A EGFR EPHA3 EVC2 IDH1 KRAS PIK3CA PTEN PXDN RB1 SMAD4 TCF7L2 TGFBR2 TP53

Gene set: PMC3206070__F2
Temporal Order of Genetic and Pathway Alterations in Tumorigenesis (Pathway Figure Optical Character Recognition, )
Study: PMC3206070
Link: https://pfocr.wikipathways.org/figures/PMC3206070__F2.html
